enzyme activator complex
Mus musculus, Gene Ontology annotations

A protein complex capable of activating an enzyme. Activating subunits may dissociate from the catalytic unit before the enzyme is active.

Identifier: GO:0150005
Parent terms: is a protein-containing complex
Child terms with annotated genes: DNA polymerase processivity factor complex (1); DNA recombinase auxiliary factor complex (1); GTPase activator complex (11)
Aspect: cellular component
Evidence codes: ISO sequence orthology

Genes annotated directly (3):
- Bmp2 (bone morphogenetic protein 2): part of, ISO
- Bmp6 (bone morphogenetic protein 6): part of, ISO
- Inhba (inhibin beta-A): part of, ISO

Further genes annotated to more specific terms (13):
- Flcn (folliculin)
- Fnip1 (folliculin interacting protein 1)
- Fnip2 (folliculin interacting protein 2)
- Lamtor1 (late endosomal/lysosomal adaptor, MAPK and MTOR activator 1)
- Lamtor2 (late endosomal/lysosomal adaptor, MAPK and MTOR activator 2)
- Lamtor3 (late endosomal/lysosomal adaptor, MAPK and MTOR activator 3)
- Lamtor4 (late endosomal/lysosomal adaptor, MAPK and MTOR activator 4)
- Lamtor5 (late endosomal/lysosomal adaptor, MAPK and MTOR activator 5)
- Pcna (proliferating cell nuclear antigen)
- Psmc3ip (proteasome (prosome, macropain) 26S subunit, ATPase 3, interacting protein)
- Rraga (Ras-related GTP binding A)
- Rragc (Ras-related GTP binding C)
- Slc38a9 (solute carrier family 38, member 9)
